Cornified envelope precursor family
Homo sapiens, HGNC gene groups

As it name implies, the cornified envelope (CE) precursor family includes genes that encode the proteins forming the CE. The CE is a cross-linked matrix that surrounds terminally differentiated squamous keratinocytes after a process known as cornification. CE precursor proteins are cross-linked by transglutaminases. The ratio of CE precursor proteins varies from tissue to tissue. In the epidermis, the most abundant CE component is loricrin (65-70%), while involucrin is a minor component (<5%). References: PMID:26778565, PMID:24648708, PMID:18166499.

Identifier: HGNC group 1352
Parent terms: subgroup of Epidermal differentiation complex

Members (2):
- IVL (involucrin)
- LORICRIN (loricrin cornified envelope precursor protein)
